# gas transport

Organism: Homo sapiens
Source: Harmonizome dataset GO Biological Process Annotations 2025
Set type: biological process
Association: gene-biological process associations from curated gene annotations
Measurement: association by literature curation

The directed movement of substances that are gaseous in normal living conditions into, out of or within a cell, or between cells, by means of some agent such as a transporter or pore. (Gene Ontology, GO_0015669)

Genes (16):
- AQP6 (aquaporin 6)
- HBG2 (hemoglobin subunit gamma 2)
- RHAG (Rh associated glycoprotein)
- HBD (hemoglobin subunit delta)
- NGB (neuroglobin)
- HBZ (hemoglobin subunit zeta)
- CA2 (carbonic anhydrase 2)
- HBG1 (hemoglobin subunit gamma 1)
- MINDY4 (MINDY lysine 48 deubiquitinase 4)
- IPCEF1 (interaction protein for cytohesin exchange factors 1)
- CYGB (cytoglobin)
- MB (myoglobin)
- HBB (hemoglobin subunit beta)
- HBA1 (hemoglobin subunit alpha 1)
- HBE1 (hemoglobin subunit epsilon 1)
- AQP5 (aquaporin 5)

Link: http://amigo.geneontology.org/amigo/term/GO:0015669
